tubulin complex assembly
Xenopus tropicalis, Gene Ontology annotations

The aggregation and bonding together of alpha- and beta-tubulin to form a tubulin heterodimer.

Identifier: GO:0007021
Synonyms: tubulin assembly
Parent terms: is a protein-containing complex assembly
Child terms with annotated genes: post-chaperonin tubulin folding pathway (4)
Aspect: biological process
Evidence codes: IBA biological aspect of ancestor; IEA electronic annotation

Genes annotated directly (5):
- picalm (phosphatidylinositol binding clathrin assembly protein): involved in, IBA
- tbca (tubulin folding cofactor A): acts upstream of or within, IEA | involved in, IBA
- tbcb (tubulin folding cofactor B): acts upstream of or within, IEA
- tbcc (tubulin folding cofactor C): involved in, IBA
- tbcd (tubulin folding cofactor D): acts upstream of or within, IEA
